Organism: Homo sapiens
Source: miEAA, miRBase Seed family mature

microRNAs (1):
- hsa-miR-8053

microRNA set: GGCGAUU
